Relations of Homo sapiens B3GALT1 in MSigDB transcription factor motif sets, through Pathway Commons

B3GALT1 has its expression controlled by PRRX2.